progressive myoclonus epilepsy 3
Mus musculus, Alliance of Genome Resources disease annotations

A progressive myoclonus epilepsy characterized by onset of intractable myoclonic seizures before age 2 years and developmental regression that has material basis in homozygous or compound heterozygous mutation in the KCTD7 gene on chromosome 7q11.21.

Identifier: DOID:0111446
Synonyms: CLN14; CLN14 disease; Epilepsy, Progressive Myoclonic, 3, with or without Intracellular Inclusions; EPM3; KCTD7-RELATED CONDITION; neuronal ceroid lipofuscinosis 14
Parent terms: is a autosomal recessive disease; is a progressive myoclonus epilepsy
Evidence codes: IEA electronic annotation

Associated genes (2):
- Gpatch1 (G patch domain containing 1): implicated via orthology, IEA based on WHI2 (Sce)
- Kctd7 (potassium channel tetramerisation domain containing 7): implicated via orthology, IEA based on KCTD7 (Hsa)
